Phenotype: swim bladder
Species: Danio rerio
Database: ZFIN single-gene phenotypes, by affected structure or process
Description: The swim bladder is a double-chambered organ located in the coelom and used to maintain buoyancy and may function as an acoustic resonator. The zebrafish does not appear to have a gas gland, but it is not yet clear if there are gas producing cells distributed more widely.
Identifier: ZFA:0000076
Synonyms: gas bladder
Parent terms: is a anatomical entity; is a cavitated compound organ; part of pleuroperitoneal region
Child terms with annotated genes: anterior chamber swim bladder (3); posterior chamber swim bladder (5); tunica interna swim bladder (1)
Aspect: zebrafish anatomy

Genes whose perturbation gives this phenotype (263):
- adora2ab: (absent) WT + MO1-adora2ab ZDB-PUB-180113-17
- alcama: (absent) WT + MO4-alcama ZDB-PUB-101122-3
- aldh1a2: (absent) aldh1a2<u11/u11> ZDB-PUB-020820-12; (quality) aldh1a2<u11/u11> ZDB-PUB-060503-2
- amfra: (uninflated) amfra<re31/re31> ZDB-PUB-230430-37
- anc: (quality) anc<cm1> ZDB-PUB-060503-2
- arhgef7b: (decreased size) arhgef7b<m292/m292> ZDB-PUB-120727-28
- arl6ip1: (morphology) AB + MO2-arl6ip1 ZDB-PUB-090105-14; (morphology) AB + MO1-arl6ip1 ZDB-PUB-090105-14
- arnt2: (uninflated) arnt2<hi1715Tg/hi1715Tg> ZDB-PUB-090422-17
- ascl1a: (decreased volume) ascl1a<t25215/t25215> ZDB-PUB-130207-8
- atg13: (uninflated) atg13<fci500/fci500> ZDB-PUB-211029-5
- atoh8: (uninflated) TL + MO3-atoh8 ZDB-PUB-170314-14
- atp6v0e1: (uninflated) atp6v0e1<ucd6/ucd6> ZDB-PUB-170914-3
- atp6v1b2a: (decreased size) AB + MO1-atp6v1ba ZDB-PUB-240128-1
- atp6v1b2b: (uninflated) AB + MO1-atp6v1b2 ZDB-PUB-190702-1
- atp6v1h: (uninflated) atp6v1h<la439/la439> ZDB-PUB-170206-6
- aurkb: (collapsed) aurkb<hi1045Tg/+>; aurkb<p63cd/+> (AB) ZDB-PUB-090629-17
- bdd: (quality) bdd<cm6> ZDB-PUB-060503-2
- bdnf: (aplastic) AB + MO1-bdnf ZDB-PUB-090217-4
- ben: (quality) ben<cm4> ZDB-PUB-060503-2
- bgm: (quality) bgm<t21127> (TU) ZDB-PUB-060503-2
- big: (quality) big<cm5> ZDB-PUB-060503-2
- bll: (quality) bll<cm2> ZDB-PUB-060503-2
- bloc1s1: (decreased amount) bloc1s1<ihb815/ihb815> ZDB-PUB-180118-13; (surfactant homeostasis arrested) bloc1s1<ihb815/ihb815> ZDB-PUB-180118-13; (uninflated) bloc1s1<ihb815/ihb815> ZDB-PUB-180118-13; 6 more
- blockhead: (quality) blockhead<cm8> ZDB-PUB-060503-2
- btt: (quality) btt<cm9> ZDB-PUB-060503-2
- ca10a: (absent) AB/TL + MO1-ca10a ZDB-PUB-150729-2
- ca6: (uninflated) AB + MO1-ca6 ZDB-PUB-171213-9; (uninflated) AB + MO2-ca6 ZDB-PUB-171213-9
- ca8: (agenesis) AB + MO1-ca8 ZDB-PUB-121102-22
- cacna1aa: (uninflated) AB + MO1-cacna1aa + MO2-cacna1aa ZDB-PUB-191227-1
- capn1a: (aplastic) AB/TU + MO1-capn1a ZDB-PUB-160507-4
- cars1: (aplastic) cars1<sa964/sa964> (TL) ZDB-PUB-120207-1
- ccn2a: (uninflated) AB + MO4-ccn2a ZDB-PUB-241018-11
- cdc6: (morphology) cdc6<tsu21cd/tsu21cd> ZDB-PUB-171007-1
- celsr3: (hypoplastic) celsr3<w65/w65> (AB) ZDB-PUB-110823-11
- cep192: (aplastic) cep192<sa875/sa875> (TL) ZDB-PUB-120207-1
- cep290: (uninflated) cep290<fh297/fh297> ZDB-PUB-190411-9; (aplastic) cep290<sa1383/sa1383> ZDB-PUB-220614-4
- cep55l: (morphology) cep55l<e48/e48> ZDB-PUB-150211-5
- cfdp1: (aplastic) AB + MO1-cfdp1 ZDB-PUB-171107-6
- cfl1: (absent) cfl1<hi3736aTg/hi3736aTg> (AB) ZDB-PUB-100929-28; (absent) AB + MO1-cfl1 ZDB-PUB-100929-28
- chd2: (uninflated) WT + MO1-chd2 ZDB-PUB-240825-12; (absent) WT + MO1-chd2 ZDB-PUB-131218-5
- chd7: (uninflated) chd7<hsi3/hsi3> ZDB-PUB-170311-8; (uninflated) chd7<sa19732/sa19732> ZDB-PUB-221108-16; (malformed) chd7<sa19732/sa19732> ZDB-PUB-221108-16; 12 more
- chek1: (decreased size) WT + MO2-chek1 ZDB-PUB-080602-16
- chm: (uninflated) chm<ru848/ru848> ZDB-PUB-160623-6; (uninflated) chm<ru848/ru848> (AB) ZDB-PUB-210324-11; (uninflated) chm<ru848/ru848> (AB) ZDB-PUB-231029-65; 2 more
- chy: (quality) chy<t23198> (TU) ZDB-PUB-060503-2; (quality) chy<t21118> (TU) ZDB-PUB-060503-2
- cldn3c: (absent) WT + MO2-cldn3c ZDB-PUB-200901-9
- clu: (uninflated) WT + MO1-clu ZDB-PUB-141202-9
- cnc: (quality) cnc<cm10> ZDB-PUB-060503-2
- col1a1a: (quality) col1a1a<dc124> ZDB-PUB-060503-2; (uninflated) col1a1a<sa1748/sa1748> ZDB-PUB-180808-7
- cox17: (mesothelial cell decreased amount) cox17<hza3/hza3> (AB) ZDB-PUB-191031-4; (mesenchyme increased amount) cox17<hza2/hza2> (AB) ZDB-PUB-191031-4; (mesothelial cell decreased amount) cox17<hza2/hza2> (AB) ZDB-PUB-191031-4; 1 more
- cpsf1 (cleavage and polyadenylation specific factor 1): (morphology) cpsf1<zdfI8a12/zdfI8a12> (AB) ZDB-PUB-110221-22
- ctsd: (uninflated) WT + MO1-ctsd ZDB-PUB-130322-33
- cyfip2: (aplastic) cyfip2<sa1556/sa1556> (TL) ZDB-PUB-120207-1
- cyp11a1.2: (uninflated) AB + MO2-cyp11a1.2 ZDB-PUB-130610-78
- cyp19a1b: (uninflated) y1Tg + MO3-cyp19a1b ZDB-PUB-160917-8
- cyp20a1: (uninflated) cyp20a1<wh61/wh61> (AB) ZDB-PUB-211216-7
- dag1: (absent) dag1<hu3072/hu3072> ZDB-PUB-100504-24
- ddb1: (uninflated) ddb1<m863/m863> ZDB-PUB-150801-8
- ddl: (morphology) ddl<s275/s275> ZDB-PUB-080519-1; (morphology) ddl<s563/s563> ZDB-PUB-080519-1
- dhps: (uninflated) AB + MO3-dhps ZDB-PUB-240929-11; (uninflated) AB + MO2-dhps ZDB-PUB-240929-11
- dio2: (non-functional) dio2<lv1/lv1> ZDB-PUB-160902-11; (decreased functionality) dio2<lv1/lv1> ZDB-PUB-160902-11; (non-functional) dio2<lv2/lv2> ZDB-PUB-160902-11; 1 more
- dio3a: (uninflated) WIK + MO1-dio3a ZDB-PUB-140402-2
- dio3b: (uninflated) WIK + MO1-dio3b ZDB-PUB-140402-2; (disorganized) WIK + MO1-dio3b ZDB-PUB-140402-2
- disc1: (malformed) WT + MO1-disc1 ZDB-PUB-081114-9; (uninflated) disc1<fh291/fh291> (AB) ZDB-PUB-110901-1
- dldh: (uninflated) dldh<cri3/cri3> (AB) ZDB-PUB-240821-5
- dre-mir-462: (absent) WT + MO1-dre-mir-462 ZDB-PUB-181127-30
- dre-mir-731: (absent) WT + MO1-dre-mir-731 ZDB-PUB-181127-30
- dvl2: (decreased size) dvl2<sdu15/sdu15> ZDB-PUB-180807-5
- dync1h1: (absent) dync1h1<hi3684Tg/hi3684Tg> ZDB-PUB-141210-13; (absent) WT + MO1-dync1h1 + MO4-tp53 ZDB-PUB-141210-13; (absent) dync1h1<vu76/vu76> ZDB-PUB-141210-13; 1 more
- eef1g: (quality) eef1g<hi14Tg> ZDB-PUB-060503-2
- eif2b2: (absent) eif2b2<sa17223/sa17223> ZDB-PUB-201212-20
- eif2b5: (absent) eif2b5<zc102/zc102> ZDB-PUB-201212-20
- elovl1a: (uninflated) WT + MO1-elovl1a ZDB-PUB-160415-3; (uninflated) WT + MO2-elovl1a ZDB-PUB-160415-3
- elovl1b: (uninflated) WT + MO2-elovl1b ZDB-PUB-160415-3; (uninflated) WT + MO1-elovl1b ZDB-PUB-160415-3
- enz: (aplastic) enz<b431> (AB) ZDB-PUB-080801-14
- ercc2: (uninflated) ercc2<whu312/whu312> ZDB-PUB-220907-37
- esf1: (uninflated) esf1<ouc5/ouc5> (TU) ZDB-PUB-180804-5; (absent) esf1<ouc5/ouc5> (TU) ZDB-PUB-180804-5; (absent) esf1<ouc4/ouc4> (TU) ZDB-PUB-180804-5; 3 more
- etf1b: (uninflated) etf1b<la029646Tg/la029646Tg> ZDB-PUB-180607-7
- exb: (quality) exb<cm13> ZDB-PUB-060503-2
- exosc2: (uninflated) exosc2<oi1/oi1> ZDB-PUB-201219-1
- exosc8: (uninflated) exosc8<cu201/cu201> ZDB-PUB-200613-4
- exosc9: (uninflated) exosc9<cu202/cu202> ZDB-PUB-200613-4
- ext2: (uninflated) ext2<to273b/to273b> ZDB-PUB-190830-11
- f2r: (physical object quality) AB + MO1-f2r ZDB-PUB-120807-40
- fbn3: (morphology) fbn3<gw1/gw1> (AB) ZDB-PUB-081001-6
- fbxl4: (decreased size) fbxl4<sa12470/sa12470> ZDB-PUB-230822-51
- fgf10a: (decreased size) fgf10a<tbvbo/tbvbo>; sqet332Et ZDB-PUB-110921-30; (epithelium decreased size) fgf10a<tbvbo/tbvbo> ZDB-PUB-110921-30; (quality) fgf10a<t24030/t24030> ZDB-PUB-060503-2
- fgfr3: (anterior compartment attached to Weberian apparatus) fgfr3<zf3389/zf3389> (AB) ZDB-PUB-200710-20; (absent) fgfr3<zf3388/zf3388> (AB) ZDB-PUB-200710-20; (circular) fgfr3<zf3388/zf3388> (AB) ZDB-PUB-200710-20; 3 more
- fgfrl1a: (decreased size) WT + MO1-fgfrl1a ZDB-PUB-061020-7
- fn1a: (decreased size) fn1a<kt259/kt259> ZDB-PUB-130211-6
- foxf1: (uninflated) foxf1<el658/el658> ZDB-PUB-180520-1
- foxi1: (absent) foxi1<m809/m809> ZDB-PUB-990416-2
- foxp2: (uninflated) foxp2<wue101/wue101> (AB) ZDB-PUB-211019-2
- fscn1a: (morphology) fscn1a<zd1011/zd1011> ZDB-PUB-150122-3
- furina: (aplastic) furina<tg419/tg419> ZDB-PUB-060517-6; (aplastic) furina<b963/b963> ZDB-PUB-060517-6; (aplastic) furina<td204e/td204e> ZDB-PUB-060517-6
- fzd5: (decreased size) WT + MO1-fzd5 ZDB-PUB-110721-9
- gata5: (uninflated) WIK + CRISPR4-gata5 ZDB-PUB-220514-8; (absent) WIK + CRISPR4-gata5 ZDB-PUB-220514-8; (absent) WIK + CRISPR4-gata5 + CRISPR5-gata5 + CRISPR6-gata5 ZDB-PUB-220514-8; 1 more
- gata6: (non-functional) WT + MO2-gata6 ZDB-PUB-091023-21
- gch1: (uninflated) gch1<zf3631/zf3631> (AB) ZDB-PUB-211211-8
- get1 (guided entry of tail-anchored proteins factor 1): (uninflated) get1<hi1482Tg/hi1482Tg> ZDB-PUB-151125-15
- get3: (uninflated) get3<re02/re02> ZDB-PUB-190830-10
- ghrl: (aplastic) WT + MO1-ghrl ZDB-PUB-090310-14; (aplastic) WT + MO2-ghrl ZDB-PUB-090310-14
- gne: (uninflated) gne<rm4/rm4> ZDB-PUB-221115-3
- gsx2: (uninflated) gsx2<y691/y691> ZDB-PUB-221004-5
- hdac1: (aplastic) hdac1<s436/s436>; s854Tg ZDB-PUB-080825-31
- hes4: (aplastic) her9<uky2/uky2> ZDB-PUB-200711-8
- hnf1ba (HNF1 homeobox Ba): (agenesis) hnf1ba<hi2169Tg/hi2169Tg>; gz15Tg; jh1Tg ZDB-PUB-130708-26
- hspa13: (uninflated) hspa13<hg79/hg79> ZDB-PUB-180607-7; (uninflated) hspa13<hg78/hg78> ZDB-PUB-180607-7
- hspb7: (uninflated) WIK + CRISPR2-hspb7 ZDB-PUB-220514-8; (uninflated) WIK + CRISPR1-hspb7 + CRISPR2-hspb7 + CRISPR3-hspb7 ZDB-PUB-220514-8; (absent) WIK + CRISPR1-hspb7 + CRISPR2-hspb7 + CRISPR3-hspb7 ZDB-PUB-220514-8
- hspe1: (increased variability of size) hspe1<hg77/hg77> ZDB-PUB-180607-7; (increased variability of size) hspe1<hg76/hg76> ZDB-PUB-180607-7; (uninflated) hspe1<hg76/hg76> ZDB-PUB-180607-7; 1 more
- htt: (aplastic) AB + MO1-htt ZDB-PUB-090217-4
- ifnlr1 (interferon lambda receptor 1): (uninflated) AB + MO3-ifnlr1 ZDB-PUB-180223-33; (uninflated) AB + MO3-ifnlr1 ZDB-PUB-211231-8
- ift38: (uninflated) cluap1<au5/au5> ZDB-PUB-140628-4
- ihha: (decreased size) ihha<hu2131/hu2131>; sqet332Et ZDB-PUB-110921-30; (mesothelial cell decreased amount) AB + MO1-ihha ZDB-PUB-090511-18; (smooth muscle aplastic) AB + MO1-ihha ZDB-PUB-090511-18; 9 more
- itgb1b: (uninflated) itgb1b<pc35/pc35> (TU) ZDB-PUB-181220-11
- jaw: (quality) jaw<cm14> ZDB-PUB-060503-2
- kars1: (uninflated) kars1<omf3/omf3> (NHGRI-1) ZDB-PUB-210629-14; (uninflated) kars1<omf2/omf2> (NHGRI-1) ZDB-PUB-210629-14; (uninflated) kars1<omf1/omf1> (NHGRI-1) ZDB-PUB-210629-14
- kcnj10a: (absent) TL + MO1-kcnj10a ZDB-PUB-130402-14; (absent) WT + MO2-kcnj10a ZDB-PUB-160930-12
- kif1b: (collapsed) kif1b<st43/st43> ZDB-PUB-090616-36
- kif3a: (physical object quality) kif3a<sa1617/sa1617> ZDB-PUB-160730-7
- kif5aa: (uninflated) kif5aa<ic3023/ic3023> ZDB-PUB-150616-2; (uninflated) kif5aa<ic3024/ic3024> ZDB-PUB-150616-2; (morphology) kif5aa<sa7168/sa7168> ZDB-PUB-141031-8
- kle: (quality) kle<t24734> (TU) ZDB-PUB-060503-2
- klf4: (non-functional) AB + MO1-klf4 ZDB-PUB-110629-13; (non-functional) AB + MO2-klf4 ZDB-PUB-110629-13; (non-functional) AB + MO1-klf4 + MO2-klf4 ZDB-PUB-110629-13
- klf5a: (decreased size) TL + MO1-klf5a ZDB-PUB-120529-11; (decreased size) TL + MO2-klf5a ZDB-PUB-120529-11
- knk: (quality) knk<cm16> ZDB-PUB-060503-2
- lars1b: (absent) lars1b<cq68/cq68> ZDB-PUB-180929-2; (uninflated) lars1b<oi3/oi3> (AB) ZDB-PUB-210418-12
- linc.phox2bb: (uninflated) linc.phox2bb<a177/a177> (AB/TL) ZDB-PUB-190109-13
- lln: (quality) lln<cm19> ZDB-PUB-060503-2
- lmo2: (absent) WIK + CRISPR2-lmo2 + CRISPR3-lmo2 + CRISPR4-lmo2 ZDB-PUB-220514-8; (uninflated) WIK + CRISPR2-lmo2 + CRISPR3-lmo2 + CRISPR4-lmo2 ZDB-PUB-220514-8; (uninflated) WIK + CRISPR3-lmo2 ZDB-PUB-220514-8; 1 more
- lmod3: (uninflated) lmod3<sa13018/sa13018> (TU) ZDB-PUB-220212-10
- ltv1: (uninflated) ltv1<swu54/swu54> (TU) ZDB-PUB-211026-10
- lwt: (quality) lwt<cm20> ZDB-PUB-060503-2
- mdn1: (aplastic) mdn1<sa1349/sa1349> (TL) ZDB-PUB-120207-1
- metap1: (uninflated) metap1<vu3/vu3> ZDB-PUB-220519-12
- mgat1b: (alpha-1,3-mannosylglycoprotein 2-beta-N-acetylglucosaminyltransferase activity decreased process quality) mgat1b<ecu300/ecu300> (AB) ZDB-PUB-240828-6; (uninflated) mgat1b<ecu300/ecu300> (AB) ZDB-PUB-240828-6
- mir145: (non-functional) WT + MO1-mir145 ZDB-PUB-091023-21
- mphosph10: (absent) mphosph10<zju10/zju10> ZDB-PUB-190219-8
- myo18b: (uninflated) myo18b<pc26/pc26> (TU) ZDB-PUB-170121-6
- myo6b: (uninflated) s356tTg + MO1-myo6b ZDB-PUB-241212-8
- myo7aa: (uninflated) myo7aa<tc320b/tc320b> ZDB-PUB-201229-31
- neb: (uninflated) neb<sa34628/sa34628> ZDB-PUB-240318-1; (uninflated) neb<sa906/sa906> ZDB-PUB-180601-1; (uninflated) neb<sa15371/sa15371> ZDB-PUB-240318-1; 2 more
- nfe2: (uninflated) WT + MO1-nfe2 ZDB-PUB-131216-1; (uninflated) WT + MO2-nfe2 ZDB-PUB-131216-1
- nol9: (uninflated) nol9<sa1022/sa1022> ZDB-PUB-151202-3
- nop10: (uninflated) nop10<hi2578Tg/hi2578Tg> ZDB-PUB-110920-38
- nop56: (uninflated) nop56<sa12582/sa12582> ZDB-PUB-220827-10
- npc2.1 (NPC intracellular cholesterol transporter 2, tandem duplicate 1): (uninflated) npc2.1<y536/y536> (EKW) ZDB-PUB-210317-6
- nr3c1: (non-functional) WT + MO2-nr3c1 ZDB-PUB-110317-12
- nr5a1a: (decreased size) nr5a1a<zf2083/+> (AB) ZDB-PUB-171210-6
- nsd2: (absent) nsd2<zf2078/zf2078> ZDB-PUB-170628-1; (absent) nsd2<zf2077/zf2077> ZDB-PUB-170628-1; (uninflated) nsd2<zf2077/zf2077> ZDB-PUB-170628-1; 1 more
- nsfa: (collapsed) nsfa<s364/s364> ZDB-PUB-090629-25
- nup107: (uninflated) nup107<tsu068Gt/tsu068Gt> (AB) ZDB-PUB-120927-15; (uninflated) AB + MO1-nup107 ZDB-PUB-120927-15
- nup88: (aplastic) nup88<sa2206/sa2206> (TL) ZDB-PUB-120207-1; (aplastic) nup88<sa2206/sa2206> (AB) ZDB-PUB-181215-9
- opa1: (decreased size) opa1<muz123/+> ZDB-PUB-230822-51
- pard3ab: (dysplastic) pard3ab<fh305/fh305> ZDB-PUB-140819-6
- parvaa: (quality) parvaa<hi1320Tg> ZDB-PUB-060503-2
- pax2a: (aplastic) pax2a<tu29a/tu29a> ZDB-PUB-080924-6
- pbx1a: (physical object quality) WT + MO2-pbx1a ZDB-PUB-100202-11; (morphology) WT + MO1-pbx1a ZDB-PUB-100202-11
- pbx4: (physical object quality) WT + MO5-pbx4 ZDB-PUB-100202-11
- pde4dip: (uninflated) AB/TL + MO1-pde4dip ZDB-PUB-211104-4; (uninflated) AB/TL + MO2-pde4dip ZDB-PUB-211104-4
- pknox1.1: (aplastic) WT + MO1-pknox1.1 ZDB-PUB-040109-2
- pks1: (uninflated) pks1<jj149/jj149> (AB) ZDB-PUB-190412-9; (uninflated) pks1<mss101/mss101> (AB) ZDB-PUB-190613-8; (uninflated) pks1<cru101/cru101> (AB) ZDB-PUB-190412-9; 1 more
- plcb3: (aplastic) plcb3<th210/th210> (AB) ZDB-PUB-070210-22
- pnn: (aplastic) WT + MO2-pnn ZDB-PUB-120727-18; (aplastic) WT + MO1-pnn ZDB-PUB-120727-18
- pnpo: (malformed) AB + MO1-pnpo ZDB-PUB-191017-6
- poc1b: (uninflated) AB/TU + MO1-poc1b ZDB-PUB-140722-9; (uninflated) AB/TU + MO2-poc1b ZDB-PUB-140722-9
- polr1a: (uninflated) polr1a<hi3639Tg/hi3639Tg> ZDB-PUB-150429-13
- polr1c: (uninflated) polr1c<hi1124Tg/hi1124Tg> ZDB-PUB-160725-1
- polr1d: (uninflated) polr1d<hi2393Tg/hi2393Tg> ZDB-PUB-160725-1
- pth1a: (uninflated) WT + MO2-pth1a ZDB-PUB-150415-2
- ptpn11a: (uninflated) WT + MO4-ptpn11a ZDB-PUB-200802-4; (absent) ptpn11a<hu3459/hu3459> (TL) ZDB-PUB-140513-138
- puo: (quality) puo<cm22> ZDB-PUB-060503-2
- pwp2h: (uninflated) pwp2h<s450/s450>; s854Tg ZDB-PUB-130308-3
- ranbp9: (uninflated) WT + MO1-ranbp9 ZDB-PUB-170401-11
- rars1: (uninflated) WT + CRISPR1-rars1 + CRISPR2-rars1 ZDB-PUB-250109-171
- rb1 (retinoblastoma 1): (flattened) rb1<zk3/zk3> ZDB-PUB-170915-11
- rcl1: (uninflated) rcl1<hi2452Tg/hi2452Tg> (AB) ZDB-PUB-210522-5; (uninflated) rcl1<zju1/zju1> (AB) ZDB-PUB-210522-5
- ret: (absent) ret<hu2846/hu2846> ZDB-PUB-100504-24
- rfc5: (quality) rfc5<hi1887Tg> ZDB-PUB-060503-2
- rfx4: (uninflated) rfx4<uw8013/uw8013> ZDB-PUB-171216-6
- rnpc3: (malformed) rnpc3<s846/s846> ZDB-PUB-140429-11
- rpl11: (absent) TU + CRISPR1-rpl11 ZDB-PUB-140404-9; (absent) TU + MO1-rpl11 ZDB-PUB-140404-9
- rpl13: (uninflated) rpl13<upv3/upv3> ZDB-PUB-201002-24
- rpl9: (quality) rpl9<hi1422Tg> ZDB-PUB-060503-2
- rplp1: (quality) rplp1<hi3653bTg> ZDB-PUB-060503-2; (quality) rplp1<hi3988Tg> ZDB-PUB-060503-2
- rps20: (uninflated) rps20<la029651Tg/la029651Tg> ZDB-PUB-180607-7
- sart1: (absent) sart1<zf633/zf633>; sj2Tg ZDB-PUB-141127-2
- sass6: (collapsed) sass6<p37mfa/+> (AB/TU) ZDB-PUB-071029-7
- scn1lab (sodium channel, voltage-gated, type I like, alpha b): (uninflated) scn1lab<sa16474/sa16474> ZDB-PUB-180118-2; (uninflated) scn1lab<zu1/zu1> ZDB-PUB-200307-9; (uninflated) AB + MO2-scn1lab ZDB-PUB-150513-4; 2 more
- sdhb: (uninflated) sdhb<rmc200/rmc200> (AB) ZDB-PUB-201120-54; (decreased area) sdhb<rmc200/rmc200> (AB) ZDB-PUB-201120-54; (decreased area) sdhb<rmc200/+> (AB) ZDB-PUB-201120-54; 1 more
- sec13: (uninflated) sec13<sq198/sq198> (AB) ZDB-PUB-120529-7
- selenoh: (uninflated) selenoh<hi2737Tg/hi2737Tg>; gz15Tg ZDB-PUB-160903-3
- selenon: (aplastic) WT + MO1-selenon ZDB-PUB-061205-15; (aplastic) WT + MO4-selenon ZDB-PUB-061205-15
- sff: (quality) sff<cm25> ZDB-PUB-060503-2
- sgo1: (uninflated) sgo1<hu13334/hu13334> (TL) ZDB-PUB-220312-4
- shha: (physical object quality) shha<unspecified/unspecified> ZDB-PUB-100202-11
- shox2: (uninflated) shox2<nj3/nj3> ZDB-PUB-230104-4
- skr: (quality) skr<cm23> ZDB-PUB-060503-2
- slc12a2: (increased volume) slc12a2<tg414b/tg414b> ZDB-PUB-090731-6; (increased length) slc12a2<tg414b/tg414b> ZDB-PUB-090731-6; (increased length) slc12a2<to27d/to27d> ZDB-PUB-090731-6; 1 more
- slc16a2: (malformed) WT + MO3-slc16a2 ZDB-PUB-140513-223; (malformed) WT + MO4-slc16a2 ZDB-PUB-140513-223
- slc1a2b: (uninflated) slc1a2b<zh7/zh7> ZDB-PUB-211101-7
- slc22a7b.1: (aplastic) slc22a7b.1<sa365/sa365> (TL) ZDB-PUB-120207-1
- slc25a17: (lipid amount) WT + MO2-slc25a17 ZDB-PUB-190613-5; (uninflated) WT + MO2-slc25a17 ZDB-PUB-190613-5
- smo: (disorganized) smo<b641/+> ZDB-PUB-111027-35; (aplastic) smo<b641/b641> ZDB-PUB-090511-18; (physical object quality) smo<unspecified/unspecified> ZDB-PUB-100202-11; 1 more
- snap29: (uninflated) snap29<sa13359/sa13359> ZDB-PUB-190206-10; (uninflated) snap29<io010/io010> ZDB-PUB-190206-10
- snapc1b (small nuclear RNA activating complex, polypeptide 1b): (uninflated) snapc1b<la010158Tg/la010158Tg> ZDB-PUB-180607-7
- snord118a: (uninflated) snord118a<ue501/ue501>; s843Tg ZDB-PUB-200504-2
- snord26: (absent) WT + MO1-snord26 ZDB-PUB-110920-7
- snrnp25: (uninflated) snrnp25<hg99/hg99> ZDB-PUB-180607-7
- snrnp48: (uninflated) snrnp48<hg100/hg100> ZDB-PUB-180607-7
- spast: (anatomical region increased accumulation fat cell) spast<ula1/ula1> ZDB-PUB-200422-174
- sptlc1: (uninflated) sptlc1<ug105a/ug105a> ZDB-PUB-200706-2
- srm: (uninflated) srm<t26743/t26743> (TU) ZDB-PUB-160525-12
- srpk3: (uninflated) srpk3<ck243b/ck243b> ZDB-PUB-240730-17; (uninflated) srpk3<ck243a/ck243a> ZDB-PUB-240730-17
- stag2b: (swim bladder inflation delayed) stag2b<nz207/nz207> (WIK) ZDB-PUB-201229-41
- stc1l: (uninflated) stc1l<mi611/mi611> ZDB-PUB-210428-15; (uninflated) stc1l<mi610/mi610> ZDB-PUB-210428-15
- supv3l1: (uninflated) supv3l1<vu497Gt/vu497Gt> ZDB-PUB-120822-37
- surf1: (decreased size) surf1<cri2/cri2> ZDB-PUB-230822-51; (decreased size) surf1<cri1/cri1> ZDB-PUB-230822-51
- sv2a: (uninflated) sv2a<lv105/lv105> (AB) ZDB-PUB-220611-12
- taf5: (uninflated) taf5<hg102/hg102> ZDB-PUB-180607-7
- tango2: (uninflated) tango2<zju504/zju504> (AB) ZDB-PUB-221021-1
- tbx1: (non-functional) tbx1<tu285/tu285> ZDB-PUB-001017-2; (non-functional) tbx1<tm208/tm208> ZDB-PUB-001017-2
- tbx5b: (uninflated) AB + MO1-tbx5b ZDB-PUB-181212-15; (uninflated) tbx5b<ch3/ch3> (AB) ZDB-PUB-181212-15
- telo2: (absent) telo2<cq122/cq122> ZDB-PUB-220407-4; (physical object quality) telo2<kh41/kh41> ZDB-PUB-210815-5
- thraa: (uninflated) AB + MO4-thraa ZDB-PUB-160124-1
- thrb: (uninflated) AB + MO4-thrb ZDB-PUB-160124-1
- tmem161b: (uninflated) tmem161b<uq4ks/uq4ks> ZDB-PUB-210220-2
- tmem38b: (swim bladder inflation decreased process quality) tmem38b<upv4/upv4> (AB) ZDB-PUB-230210-22
- tmod4: (absent) tmod4<hu3530/hu3530> ZDB-PUB-100504-24
- tnni2a.4: (absent) tnni2a.4<sa58/sa58> ZDB-PUB-100504-26; (uninflated) tnni2a.4<sa58/sa58> ZDB-PUB-110124-2
- tpp1: (absent) tpp1<hu3587/+>; tpp1<sa11/+> ZDB-PUB-130423-4; (absent) tpp1<sa11/sa11> ZDB-PUB-130423-4; (absent) TL + MO2-tpp1 ZDB-PUB-130423-4; 1 more
- trnt1: (uninflated) trnt1<hg39/hg39> ZDB-PUB-180305-2; (uninflated) trnt1<hg38/hg38> ZDB-PUB-180305-2
- tsc2: (collapsed) tsc2<vu242/vu242> (AB) ZDB-PUB-101027-19; (uninflated) tsc2<vu242/vu242> ZDB-PUB-170911-1
- ttn.1: (uninflated) ttn.1<xu066/xu066> ZDB-PUB-161113-4; (uninflated) ttn.1<xu067/xu067> ZDB-PUB-161113-4
- tubgcp3: (uninflated) tubgcp3<zf3126/zf3126> ZDB-PUB-190611-5
- uba2: (uninflated) uba2<nni101/nni101> (AB/TL) ZDB-PUB-210528-4
- ufd1l: (absent) ufd1l<hi3471Tg/hi3471Tg> ZDB-PUB-180511-4
- ugdh: (uninflated) ugdh<m151/m151> ZDB-PUB-200201-8
- unc45a (unc-45 myosin chaperone A): (aplastic) unc45a<tr12/tr12> ZDB-PUB-121130-10
- unc45b: (aplastic) unc45b<sb60/sb60> ZDB-PUB-121130-10
- unm_zf627: (absent) unm_zf627<zf627/zf627>; sj2Tg ZDB-PUB-141127-2
- unm_zf628: (absent) unm_zf628<zf628/zf628>; sj2Tg ZDB-PUB-141127-2
- unm_zf629: (absent) unm_zf629<zf629/zf629>; sj2Tg ZDB-PUB-141127-2
- unm_zf630: (absent) unm_zf630<zf630/zf630>; sj2Tg ZDB-PUB-141127-2
- unm_zf632: (absent) unm_zf632<zf632/zf632>; sj2Tg ZDB-PUB-141127-2
- unm_zf634: (absent) unm_zf634<zf634/zf634>; sj2Tg ZDB-PUB-141127-2
- unm_zf635: (absent) unm_zf635<zf635/zf635>; sj2Tg ZDB-PUB-141127-2
- unm_zf636: (absent) unm_zf636<zf636/zf636>; sj2Tg ZDB-PUB-141127-2
- uns: (dorsal region lacks all parts of type melanocyte) uns<tp212/tp212> ZDB-PUB-970210-32; (dorsal region lacks all parts of type melanocyte) uns<tm142/tm142> ZDB-PUB-970210-32
- utp3: (absent) utp3<zju8/zju8> ZDB-PUB-190219-8
- vhl: (uninflated) vhl<hu2117/hu2117>; y1Tg ZDB-PUB-190303-9
- vmp1: (uninflated) vmp1<jt3/jt3> (RW) ZDB-PUB-190919-1
- vps11: (absent) vps11<wsu1/wsu1> (AB) ZDB-PUB-110221-23
- vps16: (aplastic) AB + CRISPR1-vps16 ZDB-PUB-210504-13
- vps39: (agenesis) vps39<t20290/t20290> ZDB-PUB-071219-18
- vps41: (uninflated) WT + CRISPR1-vps41 ZDB-PUB-210326-10
- vps45: (uninflated) vps45<rw341/rw341> ZDB-PUB-181017-4
- vwa1: (uninflated) vwa1<pkm101/pkm101> (TU) ZDB-PUB-230429-51; (uninflated) TU + CRISPR4-vwa1 ZDB-PUB-230429-51
- wdr55: (decreased size) wdr55<hi2786bTg/hi2786bTg> ZDB-PUB-080908-13
- wif1: (decreased size) sqET33-2Et + MO2-wif1 + MO4-tp53 ZDB-PUB-111027-35; (decreased size) WT + MO2-wif1 ZDB-PUB-111027-35; (decreased size) sqET33-2Et + MO2-wif1 ZDB-PUB-111027-35; 3 more
- wnt2 (wingless-type MMTV integration site family member 2): (decreased size) WT + MO3-wnt2 ZDB-PUB-110721-9
- wnt2bb (wingless-type MMTV integration site family, member 2Bb): (decreased size) wnt2bb<s403/s403> ZDB-PUB-110721-9; (decreased size) wnt2bb<s404/s404> ZDB-PUB-110721-9
- wwtr1: (decreased size) wwtr1<swu46/swu46> (AB/TU) ZDB-PUB-190105-6
- znf469: (uninflated) znf469<zju237/zju237> ZDB-PUB-230601-37
- zrsr2: (uninflated) zrsr2<hg129/hg129> (NHGRI-1) ZDB-PUB-220924-21

Further genes annotated to more specific terms (6):
- gnl2 (G protein nucleolar 2)
- gnl3 (G protein nucleolar 3)
- gnl3l (G protein nucleolar 3 like)
- tpo (thyroid peroxidase)
- tshba (thyroid stimulating hormone subunit beta a)
- wnt7bb (wingless-type MMTV integration site family, member 7Bb)
